GO term: chorionic trophoblast cell development
Species: Mus musculus
Database: Gene Ontology annotations
Description: The process whose specific outcome is the progression of the chorionic trophoblast over time, from its formation to the mature structure. Cell development does not include the steps involved in committing a cell to a specific fate.
Identifier: GO:0060719
Parent terms: is a cell development; part of chorionic trophoblast cell differentiation
Aspect: biological process
Evidence codes: IMP mutant phenotype

Genes annotated directly (1):
- Ascl2 (achaete-scute family bHLH transcription factor 2): involved in, IMP PMID:7773285
